# vacuole fusion, non-autophagic

Organism: Candida dubliniensis CD36
Source: Gene Ontology annotations
Aspect: biological process
Evidence codes: IEA electronic annotation

The fusion of two vacuole membranes to form a single vacuole.

Genes annotated directly (3):
- VPS1 (dynamin-like GTPase): acts upstream of or within, IEA
- YPT31 (Rab family GTPase): acts upstream of or within, IEA
- YPT72 (Rab family GTPase): acts upstream of or within, IEA

Identifier: GO:0042144
Synonyms: homotypic vacuole fusion; homotypic vacuole fusion (non-autophagic); homotypic vacuole fusion, non-autophagic; vacuole fusion (non-autophagic)
Parent terms: is a vacuole fusion
